autosomal recessive limb-girdle muscular dystrophy type 26
Homo sapiens, Alliance of Genome Resources disease annotations

An autosomal recessive limb-girdle muscular dystrophy characterized by adult-onset weakness that primarily affects the proximal muscles of the lower limbs that has material basis in homozygous mutation in the POPDC3 gene on chromosome 6q21.

Identifier: DOID:0061131
Synonyms: autosomal recessive limb-girdle muscular dystrophy-26; LGMDR26
Parent terms: is a autosomal recessive limb-girdle muscular dystrophy
Evidence codes: IAGP association of genotype and phenotype

Associated genes (1):
- POPDC3 (popeye domain cAMP effector 3): implicated, IAGP
